positive regulation of platelet activation
Homo sapiens, Harmonizome dataset GO Biological Process Annotations 2025

Any process that increases the rate or frequency of platelet activation. Platelet activation is a series of progressive, overlapping events triggered by exposure of the platelets to subendothelial tissue. (Gene Ontology, GO_0010572)

Link: http://amigo.geneontology.org/amigo/term/GO:0010572
Set type: biological process
Association: gene-biological process associations from curated gene annotations
Measurement: association by literature curation

Genes (12):
- GP9 (glycoprotein IX platelet)
- SELENOP (selenoprotein P)
- GP1BB (glycoprotein Ib platelet subunit beta)
- GP1BA (glycoprotein Ib platelet subunit alpha)
- PEAR1 (platelet endothelial aggregation receptor 1)
- TLR4 (toll like receptor 4)
- JAK2 (Janus kinase 2)
- SVEP1 (sushi, von Willebrand factor type A, EGF and pentraxin domain containing 1)
- GP5 (glycoprotein V platelet)
- FLNA (filamin A)
- PLEK (pleckstrin)
- PLA2G4A (phospholipase A2 group IVA)
